sarcomere
Homo sapiens, Gene Ontology annotations

The repeating unit of a myofibril in a muscle cell, composed of an array of overlapping thick and thin filaments between two adjacent Z discs.

Identifier: GO:0030017
Parent terms: is a cellular anatomical structure; part of myofibril
Child terms with annotated genes: striated muscle myosin thick filament (3); striated muscle thin filament (22); A band (42); I band (147)
Aspect: cellular component
Evidence codes: IBA biological aspect of ancestor; IC inferred by curator; IDA direct assay; IEA electronic annotation; ISS sequence or structural similarity; NAS non-traceable author statement; TAS traceable author statement

Genes annotated directly (34):
- ABRA (actin binding Rho activating protein): is active in, IBA | located in, ISS; IEA
- ACTA1 (actin alpha 1, skeletal muscle): located in, IDA PMID:1423520
- ACTC1 (actin alpha cardiac muscle 1): is active in, IBA | located in, IDA PMID:16288873
- ADPRHL1 (ADP-ribosylhydrolase like 1): located in, ISS; IEA
- CALM1 (calmodulin 1): located in, IDA (part of cardiac muscle cell) PMID:20226167; IEA
- CALM2 (calmodulin 2): located in, IDA PMID:20226167; IEA
- CALM3 (calmodulin 3): located in, IDA PMID:20226167; IEA
- HABP4 (hyaluronan binding protein 4): located in, ISS; IEA
- LMOD1 (leiomodin 1): located in, ISS; IEA
- LMOD2 (leiomodin 2): located in, IDA PMID:18403713; IDA PMID:20685966; IDA PMID:26370058; IEA
- LRRC10 (leucine rich repeat containing 10): is active in, IBA | located in, IEA
- MYBPC3 (myosin binding protein C3): located in, IDA PMID:10024460; IEA
- MYH1 (myosin heavy chain 1): located in, NAS PMID:16563742
- MYH2 (myosin heavy chain 2): located in, NAS PMID:3904738
- MYH3 (myosin heavy chain 3): located in, NAS (part of somatic muscle myotube; part of embryo; existence overlaps embryo development) PMID:16642020
- MYH4 (myosin heavy chain 4): located in, NAS PMID:3904738
- MYH6 (myosin heavy chain 6): is active in, TAS PMID:12933792
- MYH7 (myosin heavy chain 7): located in, TAS PMID:16754800; ISS; IEA
- MYH8 (myosin heavy chain 8): located in, IC (part of cell of skeletal muscle) PMID:17041932
- MYL1 (myosin light chain 1): located in, NAS PMID:16563742; NAS PMID:3904738
- MYL2 (myosin light chain 2): located in, NAS PMID:16563742; TAS PMID:16754800
- MYL3 (myosin light chain 3): located in, TAS PMID:16754800
- MYLK2 (myosin light chain kinase 2): located in, IC PMID:16448786
- MYOZ2 (myozenin 2): located in, TAS PMID:11114196
- PSMA6 (proteasome 20S subunit alpha 6): located in, ISS
- PYROXD1 (pyridine nucleotide-disulphide oxidoreductase domain 1): located in, IDA PMID:27745833; IEA
- SIMC1 (SUMO interacting motifs containing 1): located in, IDA PMID:23707407; IEA
- SYNE1 (spectrin repeat containing nuclear envelope protein 1): is active in, IBA | located in, IDA PMID:12408964; IEA
- SYNE2 (spectrin repeat containing nuclear envelope protein 2): is active in, IBA
- TMOD1 (tropomodulin 1): located in, IDA PMID:26370058; IEA
- TNNC1 (troponin C1, slow skeletal and cardiac type): located in, NAS PMID:12840750
- TNNI3 (troponin I3, cardiac type): located in, NAS PMID:12840750; TAS PMID:16754800; IEA
- TNNT2 (troponin T2, cardiac type): located in, NAS PMID:12840750; TAS PMID:16754800
- TPM1 (tropomyosin 1): located in, TAS PMID:16754800

Genes annotated directly: located in, IEA (27):
LMAN1, ACTN1, STYXL2, ARF1, DCTN4, SQSTM1, NEB, RYR2, MYPN, ARHGEF25, ACTN3, MMP2, TCAP, MYBPHL, MTMR12, CAVIN4, PARVB, CSRP3, ACTN2, CORO1C, MYOM1, ABCC9, MTM1, MYO18B, CAPZB,
ILK, CA3

Complexes and other annotated entities (2):
- Cardiac Troponin complex: located in, NAS PMID:12840750
- Myosin class II complex, MYL1-MYL2-MYH1 variant: located in, NAS PMID:16563742

Further genes annotated to more specific terms (159):
ACTN4, AKAP4, ALDOA, ANK1, ANK2, ANK3, ANKRD1, ANKRD2, ANKRD23, ASB2, ATP2A1, ATP2B4, BAG3, BIN1, BMP10, C10orf71, CACNA1C, CACNA1D, CACNA1S, CAPN3, CASQ1, CASQ2, CAV3, CFL2, CMYA5,
CRYAB, CSRP1, CSRP2, CTNNB1, DES, DMD, DNAJB4, DNAJB6, DST, ENO1, FBP2, FBXL22, FBXO22, FBXO32, FERMT2, FHL2, FHL3, FHOD3, FKBP1A, FKBP1B, FLNA, FLNB, FLNC, FRG1, GGPS1,
GLRX3, HOMER1, HRC, HSPB1, IGFN1, ITGB1BP2, JPH1, JPH2, JUP, KAT2B, KCNA5, KCNE1, KCNN1, KCNN2, KCNN3, KCTD6, KLHL40, KLHL41, KRT19, KRT8, KY, LDB3, LMOD3, LRRC39, MYBPC1,
MYBPC2, MYBPH, MYL12B, MYL4, MYL7, MYL9, MYOM2, MYOM3, MYOT, MYOZ1, MYOZ3, MYZAP, NBR1, NEBL, NEXN, NOS1, NOS1AP, NRAP, OBSCN, OBSL1, PAK1, PALLD, PARVA, PDE4B, PDLIM1,
PDLIM2, PDLIM3, PDLIM4, PDLIM5, PDLIM7, PGM5, PLEC, POLR2M, PPP1R12A, PPP1R12B, PPP2R5A, PPP3CA, PPP3CB, PRICKLE4, PRKD1, PVALEF, REM1, RPL15, RTN2, RYR1, RYR3, SCN1A, SCN3B, SCN5A, SCN8A,
SLC2A1, SLC4A1, SLC8A1, SLMAP, SMN1, SMPX, SMTNL1, SORBS2, SPTAN1, SPTBN1, SRI, STUB1, SYNC, SYNPO, SYNPO2, SYNPO2L, TMOD2, TMOD3, TMOD4, TNNC2, TNNI1, TNNI2, TNNT1, TNNT3, TPM2,
TPM3, TPM4, TRIM32, TRIM54, TRIM63, TTN, TUFT1, UNC45B, XIRP2
